Relations of Homo sapiens WFDC12 in curated interaction databases, through Pathway Commons

WFDC12 interacts with ASPH (IntAct/BioGRID) [PMID 32296183]; SGTA (IntAct/BioGRID) [PMID 32296183]; SGTB (IntAct/BioGRID) [PMID 32296183]; SLC39A7 (IntAct/BioGRID) [PMID 32296183]; UBQLN1 (IntAct/BioGRID) [PMID 32296183]; UBQLN2 (IntAct/BioGRID) [PMID 32296183].